# autosomal dominant nonsyndromic deafness 9

Organism: Caenorhabditis elegans
Source: Alliance of Genome Resources disease annotations
Evidence codes: IEA electronic annotation

An autosomal dominant nonsyndromic deafness that is characterized by postlingual onset in the second decade with high frequency progressive hearing loss and has material basis in mutation in the COCH gene on chromosome 14q12.

Associated genes (1):
- K09E2.1 (VWFA domain-containing protein): implicated via orthology, IEA based on COCH (Hsa)

Identifier: DOID:0110593
Synonyms: autosomal dominant deafness 9; AUTOSOMAL DOMINANT NONSYNDROMIC HEARING LOSS 9; DFNA9
Parent terms: is a autosomal dominant nonsyndromic deafness
